nuclear cyclin-dependent protein kinase holoenzyme complex
Schizosaccharomyces pombe, Gene Ontology annotations

Cyclin-dependent protein kinase (CDK) complex found in the nucleus.

Identifier: GO:0019908
Parent terms: is a cyclin-dependent protein kinase holoenzyme complex; is a nuclear protein-containing complex
Child terms with annotated genes: transcription factor TFIIH holo complex (11); cyclin/CDK positive transcription elongation factor complex (5)
Aspect: cellular component
Evidence codes: IPI physical interaction

Genes annotated directly (2):
- lsc1 (Lsk1 associated cyclin): part of, IPI with lsk1 PMID:17502918
- lsk1 (P-TEFb-associated cyclin-dependent protein kinase Lsk1): part of, IPI with lsc1 PMID:17502918

Further genes annotated to more specific terms (14):
- pch1 (P-TEFB-associated cyclin T Pch1)
- lsg1 (Lsk1 complex gamma subunit lsg1)
- ptr8 (transcription factor TFIIH complex ERCC-3 subunit Ptr8)
- tfb6 (transcription factor TFIIH complex subunit Tfb6)
- rad15 (transcription factor TFIIH complex subunit Rad15)
- tfb5 (transcription factor TFIIH complex subunit Tfb5)
- mcs6 (transcription factor TFIIH associated cyclin-dependent protein kinase Mcs6)
- tfb2 (transcription factor TFIIH complex subunit Tfb2)
- mcs2 (transcription factor TFIIH complex cyclin Mcs2)
- pmh1 (transcription factor TFIIK complex ubiquitin-protein ligase E3 subunit, Pmh1)
- cdk9 (P-TEFb-associated cyclin-dependent protein kinase Cdk9)
- tfb4 (transcription factor TFIIH complex subunit Tfb4)
- ssl1 (transcription factor TFIIH complex subunit Ssl1)
- tfb1 (transcription factor TFIIH complex subunit Tfb1)
